Phenotype: resistance to chemicals: increased (Hygromycin B)
Species: Candida albicans SC5314
Database: Candida Genome Database phenotype annotations
Parent terms: is a resistance to chemicals: increased

Genes whose perturbation gives this phenotype (2):
- KRE5 (Kre5p): null, heterozygous diploid, classical genetics PMID:15590817
- CGT1 (mRNA guanylyltransferase): null, heterozygous diploid, classical genetics PMID:10708374
